Organism: Candida parapsilosis CDC317
Source: Gene Ontology annotations
Aspect: cellular component
Evidence codes: IEA electronic annotation

Genes annotated directly (1):
- CPAR2_107490 (uncharacterized protein): part of, IEA

Further genes annotated to more specific terms (6):
- HTA3
- HOS2
- RPD31
- HDA1
- CPAR2_602780 (uncharacterized protein)
- CPAR2_600580 (uncharacterized protein)

GO term: histone deacetylase complex
A protein complex that possesses histone deacetylase activity.
Identifier: GO:0000118
Synonyms: HDAC complex
Parent terms: is a nuclear protein-containing complex; is a catalytic complex; part of nucleoplasm
Child terms with annotated genes: Swr1 complex (2); NuRD complex (1); Rpd3L-Expanded complex (4)
